microRNA set: positive regulation of protein homooligomerization (GO:0032464)
Species: Mus musculus
Database: miEAA, GO Annotations indirect mature

microRNAs (12):
- mmu-miR-24-3p
- mmu-miR-27a-3p
- mmu-miR-466f-3p
- mmu-miR-362-3p
- mmu-miR-466m-3p
- mmu-miR-466i-3p
- mmu-miR-377-3p
- mmu-miR-466o-3p
- mmu-miR-329-3p
- mmu-miR-23a-3p
- mmu-miR-342-3p
- mmu-miR-29b-3p
